Transcription factor: ZNF287 (zinc finger protein 287)
Species: Homo sapiens
Database: ChEA3 tissue library, osteoblast
Content: genes co-expressed with the factor in samples of this tissue

Co-expressed genes (300):
DNAJB14, DAAM1, OR2C3, ATP11B, SLC37A3, SGMS2, RNF19A, ZDHHC17, ZNF45, ZNF112, CLCC1, SEL1L, ZNF12, B3GALNT1, SLC9A6, ZNF449, ZFP28, TM9SF3, COG3, RALGAPB, TM9SF2, NAP1L3, LPGAT1, ZNF134, PAFAH1B1,
ATRN, EDEM3, ZBTB11, NCKAP1, TMEM87A, MAN1A2, AGL, TMEM167B, ABHD13, TMEM168, ATP6AP2, ITFG1, TMED10, TRAPPC11, RAB3GAP1, DPY19L4, SCAF11, KIAA0232, TMEM267, ZMYM5, ANKRD13C, ZDHHC21, SCYL2, ITGAV, ZNF189,
EOGT, ATAD1, GNAQ, BMPR2, NAPEPLD, RNF103, TBC1D19, FSTL1, VCAN, SLC35B3, DPP8, KLHL9, MAP4K5, KMT5B, DNAJC10, FKTN, HYCC2, SLC30A4, SPAST, CMTM4, FBXO3, TMEM117, FHIP2A, EDIL3, RNF170,
TBCEL, FBN1, ZNF671, RP11-295P9.13, KLHL20, JKAMP, RIMKLB, NAA30, ARFIP1, EVI5, LANCL1, HEATR5A, ELMOD2, ZMYM6, FBXL17, UBR3, RNF146, LATS1, NEMF, USP38, CTD-2623N2.3, TMX3, MARCHF6, RNF139, GOLM2,
FZD6, CALD1, HCFC2, FEM1B, MFAP3, ZNF615, GLT8D1, SLC38A2, FAM8A1, SERINC1, MAP9, TTC13, RNF11, RNF6, FAM91A1, PLEKHA8, AP4E1, CAPN7, UBA5, MINDY3, LRP6, ZNF420, ZHX1, ZNF140, ZNF565,
CCNT2, EBLN2, AKTIP, ARID4B, SOS1, ZNF84, ZNF800, AKAP11, PIGK, ZNF18, AMMECR1L, TRPC1, GSK3B, ODR4, HECTD2, ZNF418, CDC50A, ROR1, CPEB2, SENP6, ZNF181, VPS36, FNDC3B, DCAF10, PRKACB,
PIGN, ZNF582, TRIM13, POGLUT1, RC3H2, DOP1A, LMBR1, FAN1, GLS, UTP14C, GPR107, VPS13A, HS2ST1, WDR26, ZNF616, MARCHF7, TNKS2, PTAR1, REEP3, SOS2, MTDH, DPY19L3, IFNAR1, TBC1D3P5, CAMSAP2,
ZNF491, CCDC186, CMTR2, CNEP1R1, ZC3H7A, ZNF329, DCUN1D4, TMEM181, ZNF10, COG5, VPS54, EXD2, SPIN3, EFR3A, KIF3A, RELCH, ADAM9, COPZ2, CCDC80, WWP1, MAP2K4, VCPKMT, CR2, ZMYND11, AFF4,
STAM2, MON2, PHLDB2, AFAP1, PJA2, MED23, SH3GLB1, FPGT, FBXO11, WDR47, LEMD3, ZNF441, TOR1B, EXTL2, MYSM1, PLA2G12A, ZNF260, PARVA, GPBP1L1, SEC24B, ZMAT3, OGA, YTHDC2, ZNF354C, MMAA,
FBXO33, PTPN21, RAB3GAP2, PGM3, PPM1A, ZNF197, PHF20L1, ATF6, ERCC6, SLC39A6, ZNF433, GNPDA2, ARB2A, CLIC4, DHX29, ATL1, TRIM4, CASD1, DTWD2, CCDC126, PON2, EXOC8, PREPL, INPP4A, NCOA7,
SKIL, ZFC3H1, DCAF17, PAPSS1, GRAMD2B, CYP2E1, ZNF154, RBAK, TGFBR1, SLC35F4, ZNF597, ZNF25, AP5M1, BNIP2, CD58, ARMCX5, ADAM10, ZNF248, SGPP1, RAB18, DNAJC3, CCN2, ZNF614, PRKAR1A, DSTNP1,
KLHL28, FKBP9, FAM13B, MFAP5, NAALADL2, GGNBP2, TMEM106B, SS18, DIPK1A, CHST15, POLI, CATSPERE, TMEM47, ZNF655, SGMS1, GS1-124K5.10, RAB6A, ANKRD6, BRAF, SLC35A5, ZNF566, ZKSCAN1, RCOR3, CALHM5, SIPA1L1
